# hormone-mediated signaling pathway

Organism: Danio rerio
Source: Gene Ontology annotations
Aspect: biological process
Evidence codes: IBA biological aspect of ancestor; IEA electronic annotation

The series of molecular signals mediated by the detection of a hormone.

Genes annotated directly: involved in, IEA (5):
- agrp (agouti related neuropeptide)
- asip1 (agouti signaling protein 1)
- crhr1 (corticotropin releasing hormone receptor 1)
- crhr2 (corticotropin releasing hormone receptor 2)
- trh (thyrotropin-releasing hormone)

Genes annotated directly: involved in, IBA (11):
- rxfp2l (relaxin family peptide receptor 2, like)
- nr1d1 (nuclear receptor subfamily 1, group d, member 1)
- ghsra (growth hormone secretagogue receptor a)
- lgr6 (leucine rich repeat containing G protein-coupled receptor 6)
- nr1d4a (nuclear receptor subfamily 1, group D, member 4a)
- nr5a2 (nuclear receptor subfamily 5, group A, member 2)
- rxfp2b (relaxin family peptide receptor 2b)
- pparda (peroxisome proliferator-activated receptor delta a)
- pparaa (peroxisome proliferator-activated receptor alpha a)
- ghsrb (growth hormone secretagogue receptor b)
- ostn (osteocrin)

Further genes annotated to more specific terms (44):
abhd2a, abhd2b, adipor1a, apc, cdx4, ctbp1l, cyp26a1, esr1, esr2a, esr2b, esrra, esrrb, esrrga, esrrgb, gper1, hnf4g, nr1i2, paqr7a, paqr7b, pitx2, pknox1.2, ptf1a, raraa, rarab, rarga,
rargb, rwdd1, rxraa, rxrab, rxrba, rxrbb, rxrga, rxrgb, src, sstr1a, sstr1b, sstr2a, sstr2b, sstr3a, sstr3b, sstr5, thraa, thrab, thrb

Identifier: GO:0009755
Synonyms: hormone mediated signalling
Parent terms: is a signal transduction; part of cellular response to hormone stimulus
Child terms with annotated genes: thyroid hormone receptor signaling pathway (3); adiponectin-activated signaling pathway (1); somatostatin signaling pathway (7); steroid hormone receptor signaling pathway (22); retinoic acid receptor signaling pathway (19)
